TG(18:1(11Z)/18:2(9Z,12Z)/18:2(9Z,12Z))
Homo sapiens, Harmonizome dataset HMDB Metabolites of Enzymes

Link: http://www.hmdb.ca/metabolites/HMDB49393
Set type: metabolite
Association: protein-metabolite associations by manual literature curation
Measurement: association by literature curation

Genes (34):
- APOA1 (apolipoprotein A1)
- APOA4 (apolipoprotein A4)
- APOA5 (apolipoprotein A5)
- APOB (apolipoprotein B)
- APOC3 (apolipoprotein C3)
- APOE (apolipoprotein E)
- CD36 (CD36 molecule (CD36 blood group))
- CEL (carboxyl ester lipase)
- CES1 (carboxylesterase 1)
- CETP (cholesteryl ester transfer protein)
- CPT1A (carnitine palmitoyltransferase 1A)
- CPT1B (carnitine palmitoyltransferase 1B)
- CPT2 (carnitine palmitoyltransferase 2)
- DGAT1 (diacylglycerol O-acyltransferase 1)
- DGAT2 (diacylglycerol O-acyltransferase 2)
- LIPA (lipase A, lysosomal acid type)
- LIPC (lipase C, hepatic type)
- LIPE (lipase E, hormone sensitive type)
- LIPF (lipase F, gastric type)
- LIPG (lipase G, endothelial type)
- LPL (lipoprotein lipase)
- MGLL (monoglyceride lipase)
- MOGAT1 (monoacylglycerol O-acyltransferase 1)
- MOGAT2 (monoacylglycerol O-acyltransferase 2)
- MOGAT3 (monoacylglycerol O-acyltransferase 3)
- MTTP (microsomal triglyceride transfer protein)
- P4HB (prolyl 4-hydroxylase subunit beta)
- PLB1 (phospholipase B1)
- PNLIP (pancreatic lipase)
- PNLIPRP1 (pancreatic lipase related protein 1)
- PNLIPRP2 (pancreatic lipase related protein 2 (gene/pseudogene))
- PNPLA3 (patatin like domain 3, 1-acylglycerol-3-phosphate O-acyltransferase)
- PNPLA4 (patatin like domain 4, phospholipase and triacylglycerol lipase)
- SLC27A1 (solute carrier family 27 member 1)
